# phosphatidylserine-phosphatidylinositol-4-phosphate exchange activity

Organism: Canis lupus familiaris
Source: Gene Ontology annotations
Aspect: molecular function
Evidence codes: IEA electronic annotation

Catalysis of the reaction: a 1,2-diacyl-sn-glycero-3-phospho-(1D-myo-inositol 4-phosphate)(out) + a 1,2-diacyl-sn-glycero-3-phospho-L-serine(in) = a 1,2-diacyl-sn-glycero-3-phospho-(1D-myo-inositol 4-phosphate)(in) + a 1,2-diacyl-sn-glycero-3-phospho-L-serine(out). This reaction results in the exchange of phosphatidylserine (PS) for phosphatidylinositol-4-phosphate (PI(4)P) between membranes.

Genes annotated directly (3):
- OSBPL10 (oxysterol binding protein like 10): contributes to, IEA
- OSBPL5 (oxysterol binding protein like 5): contributes to, IEA
- OSBPL9 (oxysterol binding protein like 9): contributes to, IEA

Identifier: GO:0160270
Parent terms: is a phosphatidylserine transfer activity; is a lipid exchange activity
